GO term: peroxisome-mitochondrion membrane tether activity
Species: Saccharomyces cerevisiae S288C
Database: Gene Ontology annotations
Description: The binding activity of a molecule that brings together the peroxisome membrane and the mitochondrial outer membrane, establishing the localization of the peroxisome close to the mitochondrion.
Identifier: GO:0160190
Parent terms: is a membrane-membrane adaptor activity
Aspect: molecular function
Evidence codes: IDA direct assay; IMP mutant phenotype

Genes annotated directly (2):
- PEX34 (Pex34p): enables, IMP (occurs in peroxisomal-mitochondrial contact site) PMID:29720625
- FZO1 (mitofusin): enables, IMP (occurs in peroxisomal-mitochondrial contact site) PMID:29720625; IDA PMID:38669296
